Organism: Xenopus tropicalis
Source: Gene Ontology annotations
Aspect: biological process
Evidence codes: IBA biological aspect of ancestor; IEA electronic annotation; ISS sequence or structural similarity

Genes annotated directly (5):
- eif2ak3 (eukaryotic translation initiation factor 2 alpha kinase 3): acts upstream of or within, IEA
- eif2s1 (eukaryotic translation initiation factor 2 subunit alpha): acts upstream of or within, ISS; IEA
- ficd (FIC domain containing): acts upstream of or within, ISS
- uba5 (ubiquitin like modifier activating enzyme 5): acts upstream of or within, ISS
- ufm1 (ubiquitin-fold modifier 1): acts upstream of or within, ISS | involved in, IBA

Genes annotated directly: involved in, IBA (12):
- LOC100489802 (protein phosphatase 1 regulatory subunit 15A)
- tmem259 (transmembrane protein 259)
- ufc1 (ubiquitin-fold modifier conjugating enzyme 1)
- ppp1r15b (protein phosphatase 1 regulatory subunit 15B)
- pdia6 (protein disulfide isomerase family A member 6)
- pdia2 (protein disulfide isomerase family A member 2)
- pdia3 (protein disulfide isomerase family A member 3)
- thbs4 (thrombospondin 4)
- ufl1 (UFM1-specific ligase 1)
- p4hb (prolyl 4-hydroxylase subunit beta)
- pdia4 (protein disulfide isomerase family A member 4)
- tmem258 (transmembrane protein 258)

Further genes annotated to more specific terms (77):
afg2b, amfr, ankzf1, atf6, atf6b, aup1, bag6, calr, calr3, canx, cdk5rap3, clgn, ddit3, derl1, derl2, dnajb9, dnajc10, ecpas, edem1, edem2, edem3, erlec1, ern1, ern2, faf1,
faf2, fbxo2, fbxo27, fbxo44, foxred2, herpud1, hsp90b1, hspa5, man1a1, man1a2, man1b1, man1c1, map3k5, marchf6, nccrp1, nck1, nck2, os9, parp16, parp6, parp8, psmc6, rnf121, rnf139, rnf145,
rnf145l, rnf185, rnf5, sel1l, selenos, serp1, syvn1, tbl2, tmbim4, tmtc4, tmub1, tmub2, trim13, trim59, ube2g2, ube2j1, ube4a, ube4b, ubxn4, ubxn8, ufd1, usp19, vapb, vcp, wfs1,
xbp1, yod1

GO term: response to endoplasmic reticulum stress
Any process that results in a change in state or activity of a cell (in terms of movement, secretion, enzyme production, gene expression, etc.) as a result of a stress acting at the endoplasmic reticulum. ER stress usually results from the accumulation of unfolded or misfolded proteins in the ER lumen.
Identifier: GO:0034976
Synonyms: cellular response to endoplasmic reticulum stress; ER stress response; response to ER stress
Parent terms: is a cellular response to stress
Child terms with annotated genes: ER overload response (1); endoplasmic reticulum unfolded protein response (28); regulation of translation in response to endoplasmic reticulum stress (2); ERAD pathway (57); endoplasmic reticulum stress-induced pre-emptive quality control (1); intrinsic apoptotic signaling pathway in response to endoplasmic reticulum stress (4)
